Organism: Rattus norvegicus
Source: miEAA, GO Annotations indirect mature

microRNAs (1):
- rno-miR-25-3p

microRNA set: histone acetyltransferase activity (GO:0004402)
